culture condition:cd8+ cell
Homo sapiens, Harmonizome dataset TISSUES Experimental Tissue Protein Expression Evidence Scores

Set type: tissue
Association: protein-tissue associations by integrating evidence from experimental studies
Measurement: association by data aggregation

Genes (219):
NRIP1, NUMA1, TPR, MYH10, NHERF4, AKT2, GPI, FLNA, SACS, SUPT6H, NFE2L1, EXOC5, GCC1, KCNG3, MYH9, POLR2I, RNF17, ATM, KIF20B, VPS13C, P2RX7, EIF3A, GCN1, IQGAP1, PRPF8,
HUWE1, CLTCL1, MYOD1, MYF6, BOD1L1, CLTC, MYF5, GPR161, RECK, LRPPRC, SPEN, KTN1, UTRN, VCL, CENPL, DOCK6, PARP1, ROBO1, AKAP13, UBR4, SMCHD1, CAD, EPRS1, PTPRC, KLHL17,
ACTN1, SPATA17, IFNB1, COPA, DOCK10, MYOG, DOCK11, IGF2R, RPN1, HADHA, AADACL2, PNPLA8, DPEP1, SART1, TPP2, KRT25, KRT24, KRT28, VCPIP1, HCFC2, HCFC1, USP47, NCOR1, SF3B1, USP7,
IARS1, CSE1L, SND1, ARID1A, CCT8, CCT3, CCT7, CCT5, SYNGAP1, SF3B2, NNT, YLPM1, PLCXD2, RNF41, LARS1, EHD3, ARAP2, BAZ1B, GOLGA4, ADAR, FNBP1, NUP205, SLFN13, SF3B3, GOSR1,
NUCLEOLIN, ZNF638, ARHGAP4, PPP1R15B, CLGN, PIK3CD, AGL, SART3, HSPA9, EHD2, DDB1, EHD1, FRY, PDIA4, TRIP12, PDIA2, DDX42, CROCC, PBRM1, HTT, PHLDB2, RASAL2, CNOT1, YARS1, MVP,
MTHFD1, PREX1, HNRNPM, FASN, CKAP5, NIPBL, WDR1, GLG1, DDHD2, NUP155, UPF1, EEA1, AHCTF1, ACO2, PSMD1, MYBBP1A, SYNE3, SERPINB11, TP53BP1, NUP210, NUP214, DNAJC13, TLL2, AP2B1, PHF3,
FRYL, STIP1, KRT33B, SLK, XRCC6, XRCC5, KRT32, KRT31, PCNT, HSPD1, UBA6, UBA1, SSB, MYCBP2, SPEF2, GOLGB1, DCTN1, SUPT5H, FERMT3, VAV3, VAV1, CCP110, NUP93, VARS1, VCP,
CAND1, P4HB, UGGT1, UGGT2, SEC16A, XPO7, COPB2, COPB1, MYO1G, HSP90B1, U2SURP, DAB2IP, APOBR, EFTUD2, TAF1B, NES, TCFL5, WNT8B, GNRHR, RECQL, EPS15, NPEPPS, PRPF6, ACLY, SLTM,
ARHGAP45, KRT18, LMNB1, LMNB2, SAMHD1, SRRM2, TRIM29, CANX, ARHGEF2, SYMPK, ERAP1, ZFYVE16, PYGB, C22orf23, EIF3CL, PSMA8, TKT, NOP56, AP2A1
